GO term: cerebellar Purkinje cell layer formation
Species: Mus musculus
Database: Gene Ontology annotations
Description: The process that gives rise to the cerebellar Purkinje cell layer. This process pertains to the initial formation of a structure from unspecified parts. The Purkinje cell layer lies just underneath the molecular layer of the cerebellar cortex. It contains the neuronal cell bodies of the Purkinje cells that are arranged side by side in a single layer. Candelabrum interneurons are vertically oriented between the Purkinje cells. Purkinje neurons are inhibitory and provide the output of the cerebellar cortex through axons that project into the white matter. Extensive dendritic trees from the Purkinje cells extend upward in a single plane into the molecular layer where they synapse with parallel fibers of granule cells.
Identifier: GO:0021694
Parent terms: is a anatomical structure formation involved in morphogenesis; part of cerebellar Purkinje cell layer morphogenesis; part of cerebellar cortex formation
Child terms with annotated genes: cerebellar Purkinje cell differentiation (18)
Aspect: biological process
Evidence codes: IMP mutant phenotype

Genes annotated directly (2):
- Gba1 (glucosylceramidase beta 1): acts upstream of or within, IMP PMID:17954912
- Whrn (whirlin): involved in, IMP PMID:24011083

Further genes annotated to more specific terms (18):
- Agtpbp1 (ATP/GTP binding protein 1)
- Atp2b2 (ATPase, Ca++ transporting, plasma membrane 2)
- Atp7a (ATPase, copper transporting, alpha polypeptide)
- Atxn2 (ataxin 2)
- Cacna1a (calcium channel, voltage-dependent, P/Q type, alpha 1A subunit)
- Cend1 (cell cycle exit and neuronal differentiation 1)
- Faim2 (Fas apoptotic inhibitory molecule 2)
- Foxp2 (forkhead box P2)
- Herc1 (HECT and RLD domain containing E3 ubiquitin protein ligase family member 1)
- Ldb1 (LIM domain binding 1)
- Lhx1 (LIM homeobox protein 1)
- Lhx5 (LIM homeobox protein 5)
- Psap (prosaposin)
- Rora (RAR-related orphan receptor alpha)
- Skor2 (SKI family transcriptional corepressor 2)
- Slc25a46 (solute carrier family 25, member 46)
- Ttc21b (tetratricopeptide repeat domain 21B)
- Ttll1 (tubulin tyrosine ligase-like 1)
